Compounds and their targets, Probes & Drugs
Organism: Homo sapiens
Each line gives the genes, then the name.

AURKB (biochemical pActivity 6.6); AURKA (biochemical pActivity 7.1) -> PD243711
AURKB (biochemical pActivity 6.64); INCENP (biochemical pActivity 6.64); TTK (biochemical pActivity 8.4) -> PD084298
AURKB (biochemical pActivity 6.71); AURKC (biochemical pActivity 6.38); AURKA (biochemical pActivity 7.77) -> JWE-035
AURKB (biochemical pActivity 6.94); AURKA (biochemical pActivity 8.0) -> PD083788
AURKB (biochemical pActivity 7.24); AURKA (biochemical pActivity 5.77) -> PD082799
AURKB (biochemical pActivity 7.26) -> PD081652
AURKB (biochemical pActivity 7.26) -> PD082428
AURKB (biochemical pActivity 7.28); AURKA (biochemical pActivity 8.41) -> PD082825
AURKB (biochemical pActivity 7.3); AURKA (biochemical pActivity 5.09) -> PD080889
AURKB (biochemical pActivity 7.31) -> PD081849
AURKB (biochemical pActivity 7.39) -> PD085168
AURKB (biochemical pActivity 7.4); AURKA (biochemical pActivity 5.24) -> PD083893
AURKB (biochemical pActivity 7.42); INCENP (biochemical pActivity 7.42); TTK (biochemical pActivity 8.72) -> PD082013
AURKB (biochemical pActivity 7.44); AURKA (biochemical pActivity 4.9) -> PD082678
AURKB (biochemical pActivity 7.48); AURKA (biochemical pActivity 6.15) -> PD082797
AURKB (biochemical pActivity 7.53) -> PD083378
AURKB (biochemical pActivity 7.54); KDR (biochemical pActivity 6.48) -> PD081590
AURKB (biochemical pActivity 7.6) -> PD084660
AURKB (biochemical pActivity 7.6); AURKA (biochemical pActivity 5.25) -> PD081407
AURKB (biochemical pActivity 7.67) -> PD084702
AURKB (biochemical pActivity 7.74) -> PD084832
AURKB (biochemical pActivity 7.75); AURKA (biochemical pActivity 5.42) -> PD080995
AURKB (biochemical pActivity 7.75); AURKA (biochemical pActivity 5.89) -> PD084692
AURKB (biochemical pActivity 7.8); AURKA (biochemical pActivity 5.67) -> PD085181
AURKB (biochemical pActivity 7.8); KDR (biochemical pActivity 6.37) -> PD080877
AURKB (biochemical pActivity 7.82); AURKA (biochemical pActivity 9.0) -> PD134641
AURKB (biochemical pActivity 7.82); FLT3 (biochemical pActivity 6.42) -> PD082430
AURKB (biochemical pActivity 7.82); GSK3B (biochemical pActivity 6.47); SRC (biochemical pActivity 5.76) -> PD082524
AURKB (biochemical pActivity 8.0); AURKA (biochemical pActivity 6.73) -> PD083678
AURKB (biochemical pActivity 8.02) -> PD081709
AURKB (biochemical pActivity 8.05; cellular pActivity 7.82); AURKA (biochemical pActivity 7.8); TPX2 (biochemical pActivity 7.8) -> CHEMBL1243200
AURKB (biochemical pActivity 8.09); AURKA (biochemical pActivity 6.6) -> PD083508
AURKB (biochemical pActivity 8.11) -> PD085339
AURKB (biochemical pActivity 8.12); AURKA (biochemical pActivity 6.45) -> PD085368
AURKB (biochemical pActivity 8.15); AURKA (biochemical pActivity 5.32) -> PD085419
AURKB (biochemical pActivity 8.19) -> PD081029
AURKB (biochemical pActivity 8.19); FLT3 (biochemical pActivity 6.17) -> PD085409
AURKB (biochemical pActivity 8.28) -> PD085372
AURKB (biochemical pActivity 8.3); AURKA (biochemical pActivity 6.69) -> PD081957
AURKB (biochemical pActivity 8.3); AURKA (biochemical pActivity 7.16) -> PD081139
